9+0 motile cilium
Homo sapiens, Gene Ontology annotations

A motile cilium where the axoneme has a ring of nine outer microtubule doublets but no central microtubules (and is therefore called a 9+0 axoneme).

Identifier: GO:0097728
Synonyms: motile 9+0 cilium
Parent terms: is a motile cilium
Aspect: cellular component
Evidence codes: IEA electronic annotation

Genes annotated directly: located in, IEA (5):
- CFAP45 (cilia and flagella associated protein 45)
- DNAH11 (dynein axonemal heavy chain 11)
- DNAH5 (dynein axonemal heavy chain 5)
- ENKUR (enkurin, TRPC channel interacting protein)
- ODAD4 (outer dynein arm docking complex subunit 4)
